# FAM170A (family with sequence similarity 170 member A)

Organism: Homo sapiens
Source: ChEA3 tissue library, urinary
Content: genes co-expressed with the factor in samples of this tissue

Co-expressed genes (300):
OR5F2P, GPR119, RP11-50I19.1, RAB28P3, RP1-69B13.2, CTC-457E21.4, RP11-45J1.1, CLIC4P2, RP11-226P1.1, H2ACP1, BAK1P1, MTCO3P31, OR4C9P, DGAT2L6, OR1I1, RPS12P31, RAC1P8, ETF1P3, RPL21P8, MARK3P3, OR13C1P, BTBD7P2, FRG2DP, OR7E39P, RP11-646E18.3,
MTND5P6, OR6C65, MTND4P22, RP11-89A16.1, RP11-810F22.1, HMGB1P26, MRPS36P2, RP11-114M1.3, RP11-25L5.2, RP11-6J24.3, MTCO3P35, AC007204.3, RP11-639E23.1, MTND5P41, EEF1A1P37, AC009237.13, NPM1P51, BX682235.1, ISCA1P6, CTD-2342I9.1, RCC2P6, MTCO2P31, RP11-1217F2.20, BTF3P2, MTATP6P20,
RP11-60E8.3, PTMAP6, CBX3P8, GSTA9P, OR1D2, AC093716.1, OR1N2, RP11-102D18.1, CCDC42, DNAJC19P8, DNAJB8, LL22NC03-80A10.11, OR1H1P, OR52J3, RP11-128A6.3, MS4A18, OR4K17, RP11-797J4.1, RP11-684B20.1, MTND2P8, RP11-191L9.5, RPL31P33, RP11-292K15.2, AC013404.1, CTD-2119L1.1,
RP11-249L12.1, MTND5P21, RP11-357G3.1, MTND2P4, RP11-983C2.1, RP11-589F4.2, RBMY3AP, RP11-626I20.2, OR13C8, OR9G3P, RP11-747H7.1, TRIM64C, RP3-388N15.2, PHF5AP1, MTND5P19, RP11-798K23.3, IL9RP2, NACAP2, OR51A5P, MTCYBP20, RP11-40G16.1, RP11-305A4.5, OR7A18P, RPL7P18, OR8K4P,
CTD-2008O4.1, TPSD1, POLR3DP1, RP11-337C18.4, RP1-53C18.3, CACYBPP1, HIGD1AP8, MTATP6P3, RP11-368P15.2, RP11-526I8.2, AC005262.4, BPIFA4P, RP11-646J21.7, CBLN3, RP11-355I22.8, TOMM22P3, OR2T6, RPL36AP41, RP11-353J17.3, HMGB1P37, OR51B6, CYP2F2P, AC068135.1, DNM1P17, MTND5P13,
TAS2R1, MTND4P31, RAB28P4, OR4K15, RP1-128O3.5, RPL7P37, RETNLB, PDLIM1P4, TMSB4XP3, RP4-576H24.2, RP1-261D10.1, MTATP6P18, OR5BE1P, RP11-6B19.3, RP11-290L1.4, SMR3A, RP11-148O7.2, MTCO1P49, CEACAM18, IFNA6, KCNJ9, CABP2, IGKV1OR2-108, CLEC12B, MTND2P40,
OR9L1P, RP11-170N16.1, MTCO2P18, MTND4P29, OR6K5P, MTCO1P54, EIF4BP2, RP11-73B8.3, OR10J8P, NDUFB9P3, RP11-40B20.1, MTND1P14, ACTR6P1, RP11-338I24.1, KRTAP10-1, CCNB2P1, DCLRE1CP1, SLFN14, HMGB1P13, MTND4P2, TPMTP4, RP11-420H19.3, MTND6P15, EBAG9P1, AC064836.3,
TRIM51DP, RP11-1217F2.9, MTND4P33, ZNF415P1, DEFB128, ACTL9, IGHEP2, CTB-79E8.3, MTND2P15, MTND2P18, CTC-258N23.3, MRPL35P4, HMGN1P33, EPS15L1, ADH5P2, SEPTIN7P1, MTND4LP24, SMIM43, AC007237.2, RPS23P2, CTD-2057J6.1, MTCYBP24, RP11-307O1.1, OR8H2, PHB1P17,
OR1E2, AC106883.1, MTCO3P20, MTND5P27, RP11-152F13.10, MTND6P7, RP11-223J6.1, IGHV1OR16-3, GCSHP4, BPIFB6, TAS2R18P, RP11-307N16.7, RP11-510M2.4, TPO, RP11-458I4.2, RPL7AP61, RP11-407N17.2, RP11-367H5.8, AC004461.4, MTCO1P51, MTCO1P47, HNRNPA1P49, RPL35P3, AL358113.1, RPL35P2,
RP11-748H22.2, OR3A4P, NLRP14, CTD-2193P3.1, DEFB118, MTND1P20, RP11-395L14.13, FMO11P, KRT126P, LSM3P4, MTND1P22, PCDHGC4, PHB1P9, MTND4P25, AK3P5, HMGB1P46, RPL23AP55, MTND5P23, PRR30, TEX46, NDUFS6P1, AC107081.1, PTP4A2P2, RP11-193H5.8, HNRNPA1P53,
AGKP1, DUSP8P5, RP11-665E10.5, OR52K2, RP11-689E3.2, C16orf78, IL9, VDAC2P2, SRSF10P1, RP11-344N17.15, TRAV9-1, RP11-339A11.1, RPL31P7, TARDBPP2, RP11-235E17.5, PDE6D, A3GALT2, SNX32, OR6N2, MTND6P9, CTD-2562G15.2, OR51C4P, MTND2P31, SPATA16, SPATA31F2P,
BNIP3P38, KRT72, RP11-33E15.1, OR4A12P, MTCO3P17, FAM180A, IMPG1, TRGJP1, TRGV8, GS1-115G20.2, RIPPLY2, SPATA12, GABRR3, CTD-2036J7.1, RPL12P11, RP11-325E14.5, RPL13P4, CLPTM1LP1, OR5G1P, IGLV7-43, OR8D1, CYP51A1P3, RP11-735A19.2, KY, SSXP10
